microRNA set: SMARCA2
Species: Homo sapiens
Database: miEAA, NPInter mature

microRNAs (74):
- hsa-miR-130a-3p
- hsa-miR-4262
- hsa-miR-454-3p
- hsa-miR-548k
- hsa-miR-4288
- hsa-miR-330-3p
- hsa-miR-301b-3p
- hsa-miR-181b-5p
- hsa-miR-632
- hsa-miR-1322
- hsa-miR-487a-3p
- hsa-miR-3155a
- hsa-miR-1266-5p
- hsa-miR-301a-3p
- hsa-miR-183-3p
- hsa-miR-190a-5p
- hsa-miR-3128
- hsa-miR-593-3p
- hsa-miR-1272
- hsa-miR-21-3p
- hsa-miR-4295
- hsa-miR-190b-5p
- hsa-miR-518a-3p
- hsa-miR-615-3p
- hsa-miR-19b-1-5p
- hsa-miR-591
- hsa-miR-3135a
- hsa-miR-4289
- hsa-miR-139-3p
- hsa-miR-30c-1-3p
- hsa-miR-1243
- hsa-miR-519e-3p
- hsa-miR-3162-5p
- hsa-miR-1231
- hsa-miR-144-3p
- hsa-miR-590-3p
- hsa-miR-3188
- hsa-miR-30c-2-3p
- hsa-miR-33b-3p
- hsa-miR-15b-3p
- hsa-miR-510-5p
- hsa-miR-221-3p
- hsa-miR-3130-3p
- hsa-miR-1299
- hsa-miR-9-3p
- hsa-miR-543
- hsa-miR-3171
- hsa-miR-527
- hsa-miR-1321
- hsa-miR-4275
- hsa-miR-3161
- hsa-miR-181a-3p
- hsa-miR-1244
- hsa-miR-130b-3p
- hsa-miR-466
- hsa-miR-4307
- hsa-miR-140-3p
- hsa-miR-181d-5p
- hsa-miR-19a-3p
- hsa-miR-548u
- hsa-miR-3175
- hsa-miR-1271-5p
- hsa-miR-484
- hsa-miR-641
- hsa-miR-767-3p
- hsa-miR-548p
- hsa-miR-4270
- hsa-miR-96-3p
- hsa-miR-3153
- hsa-miR-181c-3p
- hsa-miR-3126-3p
- hsa-miR-875-3p
- hsa-miR-1825
- hsa-miR-515-3p
